Organism: Aspergillus nidulans FGSC A4
Source: Gene Ontology annotations
Aspect: molecular function
Evidence codes: IBA biological aspect of ancestor; IEA electronic annotation

Genes annotated directly (1):
- ANIA_03626: enables, IBA; IEA

GO term: phosphoribosylaminoimidazole carboxylase activity
Catalysis of the reaction: 5-amino-1-(5-phospho-D-ribosyl)imidazole-4-carboxylate + 2 H+ = 5-amino-1-(5-phospho-D-ribosyl)imidazole + CO2.
Identifier: GO:0004638
Parent terms: is a carboxy-lyase activity
